CLINT1 (Homo sapiens): relations recorded in curated interaction databases

CLINT1 interacts with ACTB (IntAct/BioGRID) [PMID 26496610]; AHCY (IntAct) [PMID 28877994]; ANLN (IntAct/BioGRID) [PMID 26496610]; AP1B1 (IntAct/BioGRID) [PMID 12429846, 12538641, 28514442, 33961781]; AP1G1 (BioGRID/HPRD) [PMID 12429846, 12538641, 15758025]; AP1S2 (IntAct/BioGRID) [PMID 26496610, 28514442, 33961781]; AP2A1 (IntAct/BioGRID/HPRD) [PMID 12429846, 28514442, 33961781]; AP2A2 (IntAct/BioGRID) [PMID 28514442, 33961781]; AP2B1 (IntAct/BioGRID/HPRD) [PMID 12429846, 26344197, 34079125, 35044719]; AP2M1 (IntAct/BioGRID) [PMID 19380743, 28514442, 33961781]; ARF1 (BioGRID) [PMID 35844135]; ARF3 (BioGRID) [PMID 35844135]; ARF4 (BioGRID) [PMID 35844135]; ARF5 (BioGRID) [PMID 35844135]; ARF6 (BioGRID) [PMID 34079125, 35844135]; ARHGAP18 (BioGRID) [PMID 35271311]; ARL1 (BioGRID) [PMID 35844135]; ARL14 (BioGRID) [PMID 35844135]; ARL15 (BioGRID) [PMID 35844135]; ARL4C (BioGRID) [PMID 35844135]; ARL5A (BioGRID) [PMID 35844135]; ARX (IntAct/BioGRID) [PMID 26496610]; ATG16L1 (BioGRID) [PMID 30196744]; ATG9A (BioGRID) [PMID 34369648]; ATP6AP2 (IntAct/BioGRID) [PMID 26496610].
CLINT1 interacts with AURKA (BioGRID) [PMID 32989298]; AURKB (BioGRID) [PMID 23443559]; B2M (IntAct) [PMID 28169297]; B3GAT1 (BioGRID) [PMID 34079125]; BET1 (IntAct/BioGRID) [PMID 29568061]; BICD1 (BioGRID) [PMID 28718761]; BICD2 (BioGRID) [PMID 28718761]; BIRC3 (BioGRID) [PMID 30948266]; BMI1 (IntAct) [PMID 34316702]; BMP2K (IntAct/BioGRID) [PMID 28514442, 33961781, 35452674]; C10orf88 (BioGRID) [PMID 33961781]; CALM1 (BioGRID) [PMID 15840729]; CALM2 (BioGRID) [PMID 15840729]; CALM3 (BioGRID) [PMID 15840729]; CAPZA2 (IntAct/BioGRID) [PMID 26496610]; CAPZB (BioGRID) [PMID 35271311]; CCDC6 (BioGRID) [PMID 35384245]; CCDC61 (IntAct) [PMID 31789463]; CDC5L (IntAct/BioGRID) [PMID 20467437]; CDH1 (BioGRID) [PMID 25468996]; CDKN1A (BioGRID) [PMID 23443559]; CEP250 (BioGRID) [PMID 23443559]; CFTR (IntAct/BioGRID) [PMID 17110338, 36012204]; CLTA (BioGRID) [PMID 34079125, 35271311]; CLTB (IntAct/BioGRID) [PMID 26496610, 34079125, 35271311].
CLINT1 interacts with CLTC (IntAct/BioGRID/HPRD) [PMID 12429846, 12538641, 26496610]; CLTCL1 (IntAct/BioGRID) [PMID 28514442, 33961781]; CPNE5 (BioGRID) [PMID 33961781]; CSTF2T (IntAct/BioGRID) [PMID 28514442, 33961781]; CTTN (IntAct) [PMID 28877994]; CUL3 (IntAct/BioGRID) [PMID 21145461]; CYLD (BioGRID) [PMID 31762063]; DBN1 (IntAct/BioGRID) [PMID 26496610]; DNAJC6 (BioGRID) [PMID 33961781]; DNAJC7 (IntAct/BioGRID) [PMID 26496610, 35271311]; DNM1 (BioGRID) [PMID 12429846]; DYNLL1 (IntAct/BioGRID) [PMID 26496610, 27173435]; DYNLL2 (IntAct/BioGRID) [PMID 27173435]; EGLN3 (BioGRID) [PMID 26972000]; ELAVL1 (BioGRID) [PMID 19322201]; EP300 (BioGRID) [PMID 33742100]; EPHA5 (IntAct/BioGRID) [PMID 35384245]; EPHA7 (IntAct/BioGRID) [PMID 35384245]; EPS15 (BioGRID) [PMID 12429846]; ESR1 (IntAct/BioGRID) [PMID 34591612]; EWSR1 (BioGRID) [PMID 29884807]; FGFR1 (IntAct/BioGRID) [PMID 35384245]; FGFR2 (IntAct/BioGRID) [PMID 35384245]; FGFR4 (IntAct/BioGRID) [PMID 35384245]; FLNA (IntAct/BioGRID) [PMID 26496610].
CLINT1 interacts with FOXO1 (BioGRID) [PMID 36964488]; GABARAP (IntAct) [PMID 20562859]; GABARAPL1 (IntAct/BioGRID) [PMID 20562859]; GABARAPL2 (IntAct) [PMID 20562859]; GABRA1 (BioGRID) [PMID 36030824]; GAK (IntAct/BioGRID) [PMID 26496610]; GBF1 (BioGRID) [PMID 31519766]; GDPD5 (IntAct/BioGRID) [PMID 26871637]; GGA1 (BioGRID) [PMID 17506864]; GGA2 (IntAct/BioGRID/HPRD) [PMID 12213833, 12429846, 28514442, 33961781]; GGA3 (IntAct/BioGRID) [PMID 12858162, 37100772]; GJD3 (BioGRID) [PMID 34079125]; GTSE1 (IntAct/BioGRID) [PMID 26496610]; HDAC2 (BioGRID) [PMID 30737378]; HDLBP (BioGRID) [PMID 36244648]; HNRNPA2B1 (BioGRID) [PMID 35271311]; HTRA2 (IntAct/BioGRID) [PMID 31617661]; IMMP1L (IntAct/BioGRID) [PMID 31617661]; IMMP2L (IntAct/BioGRID) [PMID 31617661]; IQGAP1 (IntAct/BioGRID) [PMID 26496610]; ISG15 (BioGRID) [PMID 33024031]; JUN (BioGRID) [PMID 14675752]; KBTBD4 (BioGRID) [PMID 33417871]; KCNK3 (IntAct) [PMID 36012204]; KIF14 (BioGRID) [PMID 31586073].
CLINT1 interacts with KIF1B (IntAct) [PMID 32814053]; KIF20A (BioGRID) [PMID 31586073]; KRAS (BioGRID) [PMID 34079125]; L1TD1 (IntAct) [PMID 25702638]; LAMP1 (IntAct/BioGRID) [PMID 29568061]; LAMP2 (BioGRID) [PMID 34079125]; LAMP3 (BioGRID) [PMID 34079125]; LAMTOR1 (BioGRID) [PMID 34079125]; LIMA1 (IntAct/BioGRID) [PMID 26496610]; LMBR1L (BioGRID) [PMID 31073040]; LOXL3 (IntAct/BioGRID) [PMID 28514442, 33961781]; MAB21L2 (IntAct/BioGRID) [PMID 30833792]; MAGEA9 (BioGRID) [PMID 33961781]; MAGEA9B (BioGRID) [PMID 33961781]; MAGEL2 (BioGRID) [PMID 34265304]; MAP1LC3A (IntAct/BioGRID) [PMID 20562859, 24067654]; MAP1LC3B (IntAct/BioGRID) [PMID 20562859]; MAP1LC3C (IntAct) [PMID 20562859]; MAP3K21 (IntAct/BioGRID) [PMID 32707033]; MAP3K9 (IntAct/BioGRID) [PMID 32707033]; MAP4 (BioGRID) [PMID 35271311]; MAP7D2 (IntAct/BioGRID) [PMID 28514442, 33961781]; MAPT (IntAct) [PMID 35063084]; MARCKS (BioGRID) [PMID 34079125]; MBOAT1 (IntAct/BioGRID) [PMID 26496610].
CLINT1 interacts with MED4 (IntAct/BioGRID) [PMID 25281560]; MYH7 (IntAct/BioGRID) [PMID 26496610]; MYH9 (IntAct/BioGRID) [PMID 26496610]; MYO18A (IntAct/BioGRID) [PMID 26496610]; MYO19 (IntAct/BioGRID) [PMID 26496610]; MYO6 (BioGRID) [PMID 26950368]; NAA40 (BioGRID) [PMID 33916271]; NAPA (IntAct) [PMID 28877994]; NAPG (IntAct) [PMID 28877994]; NCK1 (IntAct/BioGRID) [PMID 26496610]; NFXL1 (BioGRID) [PMID 22939629]; NT5DC3 (BioGRID) [PMID 35831314]; NTRK1 (BioGRID) [PMID 25921289]; NTRK3 (IntAct/BioGRID) [PMID 35384245]; NUPR1 (BioGRID) [PMID 32780723]; OCRL (IntAct) [PMID 25107275]; ODF2 (IntAct/BioGRID) [PMID 26638075]; OSBPL10 (IntAct/BioGRID) [PMID 19615732]; PAN2 (BioGRID) [PMID 23398456]; PCM1 (BioGRID) [PMID 35384245]; PFDN5 (BioGRID) [PMID 35271311]; PHGDH (IntAct) [PMID 28877994]; PHLPP1 (BioGRID) [PMID 33397691]; PICALM (IntAct/BioGRID) [PMID 26496610, 28514442, 33961781]; PIK3C2A (IntAct/BioGRID) [PMID 28514442, 33961781].
CLINT1 interacts with PINK1 (BioGRID) [PMID 31300519]; PLEKHA4 (BioGRID) [PMID 31091453]; PLEKHA7 (IntAct) [PMID 28877994]; PML (BioGRID) [PMID 34795231]; PPP1CB (IntAct/BioGRID) [PMID 26496610]; PRKN (BioGRID) [PMID 35256949, 35509820]; PTPN23 (IntAct/BioGRID) [PMID 27880917]; RAB11A (BioGRID) [PMID 34079125, 37232246]; RAB25 (BioGRID) [PMID 37232246]; RAB4A (BioGRID) [PMID 34079125, 37232246]; RAB5C (IntAct/BioGRID) [PMID 26496610]; RAB9A (BioGRID) [PMID 34079125]; RABEP1 (IntAct) [PMID 37100772]; RABGEF1 (IntAct/BioGRID) [PMID 28514442, 33961781]; RAF1 (BioGRID) [PMID 36244648]; RALBP1 (IntAct/BioGRID) [PMID 28514442, 33961781]; REPS1 (IntAct/BioGRID) [PMID 28514442, 33961781]; RET (IntAct/BioGRID) [PMID 35384245]; RHOD (BioGRID) [PMID 31871319]; RNF2 (BioGRID) [PMID 24457600]; RNF31 (BioGRID) [PMID 27545878]; RNF43 (BioGRID) [PMID 35676246]; RNMT (BioGRID) [PMID 35831314]; RPA1 (BioGRID) [PMID 24332808]; RPA2 (BioGRID) [PMID 24332808].
CLINT1 interacts with RPA3 (BioGRID) [PMID 24332808]; RPL5 (BioGRID) [PMID 22939629]; RPN1 (IntAct) [PMID 28877994]; RPRD1B (IntAct) [PMID 28877994]; RPS28 (BioGRID) [PMID 22939629]; RPS6 (BioGRID) [PMID 22939629]; RPSA (IntAct) [PMID 28877994]; RRBP1 (IntAct) [PMID 28877994]; RRP1B (IntAct) [PMID 20926688]; RSPRY1 (IntAct) [PMID 28877994]; SAFB (IntAct) [PMID 28877994]; SAMD4A (IntAct/BioGRID) [PMID 30833792]; SCYL2 (BioGRID) [PMID 35271311]; SDC4 (IntAct) [PMID 28877994]; SEC13 (IntAct) [PMID 28877994]; SEC16A (IntAct/BioGRID) [PMID 26496610, 35271311]; SEC23A (IntAct) [PMID 28877994]; SEC23B (IntAct) [PMID 28877994]; SEC24C (IntAct) [PMID 28877994]; SEH1L (IntAct) [PMID 28877994]; SEMA7A (IntAct) [PMID 28877994]; SEPHS1 (IntAct) [PMID 28877994]; SEPTIN2 (IntAct) [PMID 28877994]; SEPTIN7 (IntAct) [PMID 28877994]; SERPINH1 (IntAct) [PMID 28877994].
CLINT1 interacts with SET (IntAct) [PMID 28877994]; SETD1A (IntAct) [PMID 28877994]; SF1 (IntAct) [PMID 28877994]; SFPQ (IntAct) [PMID 28877994]; SGF29 (IntAct) [PMID 28877994]; SGTA (IntAct) [PMID 28877994]; SH3GL1 (IntAct) [PMID 28877994]; SH3KBP1 (IntAct) [PMID 28877994]; SHARPIN (BioGRID) [PMID 28775156]; SHKBP1 (IntAct) [PMID 28877994]; SIPA1L3 (IntAct) [PMID 28877994]; SLBP (IntAct) [PMID 28877994]; SLX4 (BioGRID) [PMID 37071664]; SMAP2 (IntAct/BioGRID) [PMID 28514442, 29395067, 33961781]; SMN1 (IntAct) [PMID 28877994]; SMN2 (IntAct) [PMID 28877994]; SMTN (IntAct) [PMID 28877994]; SNRNP70 (IntAct) [PMID 28877994]; SNW1 (IntAct) [PMID 28877994]; SNX9 (IntAct) [PMID 28877994]; SORBS1 (IntAct) [PMID 28877994]; SORBS2 (IntAct) [PMID 28877994]; SPINT1 (IntAct) [PMID 28877994]; SPTAN1 (IntAct) [PMID 28877994]; SPTBN1 (IntAct) [PMID 28877994].
CLINT1 interacts with SQSTM1 (IntAct) [PMID 28877994]; SRC (IntAct) [PMID 28877994]; SRRM2 (IntAct) [PMID 28877994]; SRRT (IntAct) [PMID 28877994]; SSR1 (IntAct) [PMID 28877994]; STAMBP (IntAct/BioGRID) [PMID 19615732, 28514442, 33961781]; STAMBPL1 (IntAct/BioGRID) [PMID 19615732, 28514442, 33961781]; STAU1 (BioGRID) [PMID 36232890]; STIP1 (BioGRID) [PMID 33239621]; STOML2 (IntAct) [PMID 28877994]; STON2 (IntAct/BioGRID) [PMID 28514442, 28877994, 33961781]; STX6 (BioGRID) [PMID 34079125]; STX7 (DIP/BioGRID) [PMID 18033301, 34079125]; STX8 (IntAct/DIP/BioGRID) [PMID 18033301, 28514442, 33961781]; SYNPO (IntAct/BioGRID) [PMID 26496610]; TACC3 (IntAct) [PMID 14675752]; TBCD (BioGRID) [PMID 35271311]; TFG (IntAct/BioGRID) [PMID 26496610]; TGOLN2 (IntAct/BioGRID) [PMID 29568061]; TIPARP (BioGRID) [PMID 35439318]; TMEM17 (IntAct/BioGRID) [PMID 26638075]; TMEM216 (IntAct/BioGRID) [PMID 26638075]; TMEM276 (BioGRID) [PMID 22863883]; TRIM14 (BioGRID) [PMID 29053956]; TRIM67 (BioGRID) [PMID 36215168].
CLINT1 interacts with UBC (IntAct) [PMID 20360068]; UBQLN2 (BioGRID) [PMID 33277362]; VAMP4 (IntAct/BioGRID) [PMID 28514442, 33961781]; VAMP8 (DIP) [PMID 18033301]; VBP1 (BioGRID) [PMID 35271311]; VTI1B (IntAct/BioGRID) [PMID 28514442, 29997244, 33961781]; WFS1 (IntAct) [PMID 32814053]; WNK3 (IntAct/BioGRID) [PMID 32707033]; XPO1 (BioGRID) [PMID 26673895]; YWHAG (HPRD) [PMID 15324660]; YWHAH (IntAct/BioGRID) [PMID 36931259]; ZBTB18 (IntAct) [PMID 35800763]; ZDHHC5 (IntAct) [PMID 31402609]; ZFTRAF1 (BioGRID) [PMID 22863883]; ZRANB1 (BioGRID) [PMID 35944360].